CHILD Syndrome
Homo sapiens, PathWhiz, Enrichment Map gene sets

Identifier: PW000096

Genes (21):
- PMVK (phosphomevalonate kinase)
- NSDHL (NAD(P) dependent 3-beta-hydroxysteroid dehydrogenase NSDHL)
- SOAT1 (sterol O-acyltransferase 1)
- MVK (mevalonate kinase)
- GGPS1 (geranylgeranyl diphosphate synthase 1)
- CYP51A1 (cytochrome P450 family 51 subfamily A member 1)
- LIPA (lipase A, lysosomal acid type)
- LSS (lanosterol synthase)
- TM7SF2 (transmembrane 7 superfamily member 2)
- FDFT1 (farnesyl-diphosphate farnesyltransferase 1)
- FDPS (farnesyl diphosphate synthase)
- ACAT2 (acetyl-CoA acetyltransferase 2)
- SC5D (sterol-C5-desaturase)
- HMGCR (3-hydroxy-3-methylglutaryl-CoA reductase)
- IDI1 (isopentenyl-diphosphate delta isomerase 1)
- MVD (mevalonate diphosphate decarboxylase)
- EBP (EBP cholestenol delta-isomerase)
- HSD17B7 (hydroxysteroid 17-beta dehydrogenase 7)
- SQLE (squalene epoxidase)
- DHCR24 (24-dehydrocholesterol reductase)
- MSMO1 (methylsterol monooxygenase 1)
